GO term: nitric oxide catabolic process
Species: Canis lupus familiaris
Database: Gene Ontology annotations
Description: The chemical reactions and pathways resulting in the breakdown of nitric oxide, nitrogen monoxide (NO), a colorless gas only slightly soluble in water.
Identifier: GO:0046210
Synonyms: nitric oxide breakdown; nitric oxide catabolism; nitric oxide degradation
Parent terms: is a catabolic process; is a nitric oxide metabolic process
Aspect: biological process
Evidence codes: IEA electronic annotation

Genes annotated directly (1):
- CYGB (cytoglobin): involved in, IEA
